Gene set: hdac7
Organism: Homo sapiens
Source: Harmonizome dataset GeneRIF Biological Term Annotations
Set type: biological term
Association: gene-biological term associations from literature-supported statements describing functions of genes
Measurement: association by literature curation
histone deacetylase 7. Histones play a critical role in transcriptional regulation, cell cycle progression, and developmental events. Histone acetylation/deacetylation alters chromosome structure and affects transcription factor access to DNA. The protein encoded by this gene has sequence homology to members of the histone deacetylase family. This gene is orthologous to mouse HDAC7 gene whose protein promotes repression mediated via the transcriptional corepressor SMRT. Alternatively spliced transcript variants encoding different isoforms have been found for this gene. [provided by RefSeq, Jul 2008] (NCBI Entrez Gene Database, 51564)

Genes (30):
- ACTN4 (actinin alpha 4)
- AKAP12 (A-kinase anchoring protein 12)
- AR (androgen receptor)
- CTNNB1 (catenin beta 1)
- EP300 (EP300 lysine acetyltransferase)
- FLNB (filamin B)
- FOXA1 (forkhead box A1)
- HDAC1 (histone deacetylase 1)
- HDAC2 (histone deacetylase 2)
- HDAC3 (histone deacetylase 3)
- HDAC4 (histone deacetylase 4)
- HDAC7 (histone deacetylase 7)
- HDAC8 (histone deacetylase 8)
- HDAC9 (histone deacetylase 9)
- HIF1A (hypoxia inducible factor 1 subunit alpha)
- HLCS (holocarboxylase synthetase)
- KDM3A (lysine demethylase 3A)
- MAML1 (mastermind like transcriptional coactivator 1)
- MEF2A (myocyte enhancer factor 2A)
- MITF (melanocyte inducing transcription factor)
- MMP10 (matrix metallopeptidase 10)
- MMP13 (matrix metallopeptidase 13)
- MMP14 (matrix metallopeptidase 14)
- PML (PML nuclear body scaffold)
- PPP2R2A (protein phosphatase 2 regulatory subunit Balpha)
- PPP2R5A (protein phosphatase 2 regulatory subunit B'alpha)
- PRKCA (protein kinase C alpha)
- RPRM (reprimo, TP53 dependent G2 arrest mediator homolog)
- SUV39H2 (SUV39H2 histone lysine methyltransferase)
- VEGFA (vascular endothelial growth factor A)
